microRNA set: Inositol phosphate metabolism
Species: Rattus norvegicus
Database: miEAA, KEGG mature

microRNAs (11):
rno-miR-132-3p rno-miR-144-3p rno-miR-21-3p rno-miR-21-5p rno-miR-212-3p rno-miR-216a-5p rno-miR-26a-5p rno-miR-26b-5p rno-miR-30c-1-3p rno-miR-351-5p rno-miR-384-5p
